# phosphopantothenoylcysteine decarboxylase activity

Organism: Arabidopsis thaliana
Source: Gene Ontology annotations
Aspect: molecular function
Evidence codes: EXP inferred from experiment; IBA biological aspect of ancestor; IDA direct assay; IEA electronic annotation; NAS non-traceable author statement; TAS traceable author statement

Catalysis of the reaction: N-[(R)-4-phosphonatopantothenoyl]-L-cysteinate + H+ = CO2 + pantetheine 4'-phosphate.

Genes annotated directly (2):
- ATHAL3B (Flavoprotein): enables, IEA; IBA
- HAL3A (HAL3-like protein A): enables, EXP PMID:11279129; EXP PMID:11923307; IDA PMID:12860978; TAS PMID:16415216; 2 more

Complexes and other annotated entities (1):
- Phosphopantothenoylcysteine decarboxylase: enables, NAS PMID:12614618

Identifier: GO:0004633
Parent terms: is a carboxy-lyase activity
